# GO0006044 n acetylglucosamine metabolic process

Organism: Mus musculus
Source: miEAA, miRWalk GO mature

microRNAs (4):
- mmu-miR-136-5p
- mmu-miR-17-5p
- mmu-miR-223-3p
- mmu-miR-24-3p
